Disease: Monotonic speech
Species: Homo sapiens
Database: DisGeNET, all sources
UMLS: C4531121
Class: Finding

Score 0.1 to 0.3 (9):
- EIF4G1 (eukaryotic translation initiation factor 4 gamma 1)
- GBA1 (glucosylceramidase beta 1)
- SNCA (synuclein alpha)
- DNAJC13 (DnaJ heat shock protein family (Hsp40) member C13)
- FBXO7 (F-box protein 7)
- GIGYF2 (GRB10 interacting GYF protein 2)
- CWF19L1 (CWF19 like cell cycle control factor 1)
- VPS35 (VPS35 retromer complex component)
- LRRK2 (leucine rich repeat kinase 2)
